cysteine-tRNA ligase activity
Escherichia coli K-12, Gene Ontology annotations

Catalysis of the reaction: ATP + L-cysteine + tRNA(Cys) = AMP + diphosphate + L-cysteinyl-tRNA(Cys).

Identifier: GO:0004817
Synonyms: cysteinyl-tRNA synthetase activity
Parent terms: is a aminoacyl-tRNA ligase activity
Aspect: molecular function
Evidence codes: IBA biological aspect of ancestor; IDA direct assay; IEA electronic annotation

Genes annotated directly (1):
- cysS (cysteine--tRNA ligase): enables, IDA PMID:12662918; IEA; IBA
